# L-canavanine

Organism: Homo sapiens
Source: DSigDB
Evidence: PubChem bioassay activity

Targets (2):
- CYP3A4 (cytochrome P450 family 3 subfamily A member 4): Potency 15.8489 uM
- EHMT2 (euchromatic histone lysine methyltransferase 2): Potency 31.6228 uM
